Organism: Homo sapiens
Source: ChEA3 tissue library, cervix
Content: genes co-expressed with the factor in samples of this tissue

Co-expressed genes (300):
ARFGAP3, RAB8B, ARID4B, BNIP3L, MORC3, TAX1BP1, SDCCAG8, DDX60L, UBE2W, CWF19L2, KMT2E, PPIL4, CLDND1, GTF2B, USP16, TBC1D23, TBK1, MOSPD2, CYLD, CAPZA2, TBC1D15, YPEL5, ARLN, TAOK3, STXBP3,
CPQ, CEP85L, SHOC2, TLE4, GPBP1, PNPLA8, ELF1, STK17B, CASP4, C9orf72, IFNAR1, ZNF277, LMBRD1, FCHO2, TMEM50B, SDCBP, RNF13, NUMB, PLSCR1, ATP6V1C1, HECA, UQCRB, POLK, SP100, GBP3,
TUT7, KRABD5, ZFYVE16, MAP3K7CL, FBXO33, NAMPT, GPCPD1, SEC62, UFM1, FCGRT, RBPJ, WBP4, STX7, TANK, NEDD4L, WASHC3, LAMTOR3, PPP2R3C, CNOT4, ITSN2, SNAP23, RBM34, SCAPER, RNF141, DNAJB9,
CWC22, COMMD6, DOCK4, WTAP, MTIF3, HACD4, NCF2, TMSB4X, GBP2, LPXN, CHURC1-FNTB, AK9, BMPR1B, SCP2, CTBP2, IFT25, CMTM6, DHRS7, LACC1, IFNGR1, PIK3R5, ARSK, ZEB2, CYRIA, SAMD9L,
SUMO2, SERPINB8, DYNLT3, SEC61G, NRBF2, KDM7A, TRIM13, PLAC8, ANKRD12, SGK3, SNRPB2, PIK3C3, BIRC3, KLHL28, GTF2H5, CYTIP, FRMD4B, STX12, DCUN1D1, CD53, TNFAIP8, IRF2, BLTP3B, SERPINB9, ARPC3,
NEUROD2, VPS41, TRIP11, EAPP, CLEC4E, TMOD3, ARL13B, CD300E, LIMS1, CLEC4D, MAFB, EVI2A, CCNH, CASP1, GTF2F2, CMTM7, DAPP1, SRFBP1, FCAR, CLEC12A, AC090498.1, RP2, TREM1, ABRACL, ABI1,
NPC2, SENP7, MAFF, BST1, STAM2, TRIM22, KCNJ15, ARL14EP, PARP11, SLC31A2, EREG, OLR1, LY96, GPR84, CD48, PIK3AP1, IL1B, PPIG, CAMK2B, CD58, GK, RIT1, PLAUR, SH3BGRL, PPP1R12A,
TLR2, DNAJC15, TRIM34, HAVCR2, FBXL5, MXD1, CLEC5A, FCER1G, GLIPR2, CSTA, HBP1, MS4A7, MAN1C1, RCBTB2, NPL, GPR132, ESCO1, AP1S2, COMMD10, SAMSN1, FBXO6, DSE, GLIPR1, MRPS33, RPS27L,
CHURC1, TPMT, AL592183.1, PDCD10, DCPH1, ITGAX, COX17, CREBRF, DOCK2, SINHCAFP3, ZFAND6, USP15, VPS29, FGD4, CTSS, SPAG9, RPL24, RPS6KA6, SLA, SCYL3, PDE4B, AC069542.1, ARHGDIB, RNASE6, G0S2,
TSNAX, CTB-63M22.1, VNN1, SDHD, GNG10, AQP9, RALYL, JAK2, TNFAIP6, C3AR1, NUB1, CNOT2, FPR3, COXFA4L3, SF3B6, MS4A6A, LCP1, S100A12, VPS26A, PDCL3, SLC9A4, EIF1B, LY86, SELENOK, SLU7,
TYROBP, LPAR4, TMBIM4, CARD16, ATG3, SERPINA1, VPS4B, N4BP2L1, GLRX, TFEC, CHMP5, IFI16, ZNF350, RNF144B, PTPRC, Z97634.3, ATP6V1G1, DHRS3, MYL12A, MS4A4A, LYST, HLA-DMA, BORCS7, LILRA3, GPR183,
SATB1, LEPROT, IGSF6, NLRP3, RABGEF1, ZNF267, KMO, DYNLT1, IFT88, MYO9A, IL7R, FNIP2, HOXA5, QPCT, KCNJ2, BAZ2B, LPAR6, KGD4, RAB11A, CDC26, RP11-139K1.2, ZPR1, ZNF708, RGS2, FCGR3A

Transcription factor: BACH1 (BTB domain and CNC homolog 1)
